Organism: Rattus norvegicus
Source: MSigDB C2, Enrichment Map gene sets
Note: members projected from human orthologs

Genes (41):
- Erbb2 (erb-b2 receptor tyrosine kinase 2)
- Pik3r1 (phosphoinositide-3-kinase regulatory subunit 1)
- Pik3r2 (phosphoinositide-3-kinase regulatory subunit 2)
- Raf1 (Raf-1 proto-oncogene, serine/threonine kinase)
- Jak2 (Janus kinase 2)
- Src (SRC proto-oncogene, non-receptor tyrosine kinase)
- Rnf41 (ring finger protein 41)
- Hras (HRas proto-oncogene, GTPase)
- Map2k1 (mitogen activated protein kinase kinase 1)
- Fos (Fos proto-oncogene, AP-1 transcription factor subunit)
- Mapk3 (mitogen activated protein kinase 3)
- Nfatc4 (nuclear factor of activated T-cells 4)
- Kras (KRAS proto-oncogene, GTPase)
- Pik3r3 (phosphoinositide-3-kinase regulatory subunit 3)
- Ptpn11 (protein tyrosine phosphatase, non-receptor type 11)
- Erbb3 (erb-b2 receptor tyrosine kinase 3)
- Mapk9 (mitogen-activated protein kinase 9)
- Nrg2 (neuregulin 2)
- Rac1 (Rac family small GTPase 1)
- Nf2 (NF2, moesin-ezrin-radixin like (MERLIN) tumor suppressor)
- Ppp3cb (protein phosphatase 3 catalytic subunit beta)
- Mapk10 (mitogen activated protein kinase 10)
- Nrg1 (neuregulin 1)
- Grb2 (growth factor receptor bound protein 2)
- Mapk1 (mitogen activated protein kinase 1)
- Bad (BCL2-associated agonist of cell death)
- Pik3cb (phosphatidylinositol-4,5-bisphosphate 3-kinase, catalytic subunit beta)
- Mtor (mechanistic target of rapamycin kinase)
- Jun (Jun proto-oncogene, AP-1 transcription factor subunit)
- Sos1 (SOS Ras/Rac guanine nucleotide exchange factor 1)
- Prkaca (protein kinase cAMP-activated catalytic subunit alpha)
- Usp8 (ubiquitin specific peptidase 8)
- Shc1 (SHC adaptor protein 1)
- Akt1 (AKT serine/threonine kinase 1)
- Nras (NRAS proto-oncogene, GTPase)
- Pik3cd (phosphatidylinositol-4,5-bisphosphate 3-kinase, catalytic subunit delta)
- Chrne (cholinergic receptor nicotinic epsilon subunit)
- Mapk8 (mitogen-activated protein kinase 8)
- Stat3 (signal transducer and activator of transcription 3)
- Chrna1 (cholinergic receptor nicotinic alpha 1 subunit)
- Map2k2 (mitogen activated protein kinase kinase 2)

Pathway: PID_ERBB2_ERBB3_PATHWAY
